GO term: G protein activity
Organism: Homo sapiens
Source: Gene Ontology annotations
Aspect: molecular function
Evidence codes: IBA biological aspect of ancestor; IC inferred by curator; IDA direct assay; IEA electronic annotation; IMP mutant phenotype; ISS sequence or structural similarity; TAS traceable author statement
A molecular function regulator that cycles between active GTP-bound and inactive GDP-bound states. In its active state, binds to a variety of effector proteins to regulate cellular processes. Intrinsic GTPase activity returns the G protein to its GDP-bound state. The return to the GDP-bound state can be accelerated by the action of a GTPase-activating protein (GAP).
Identifier: GO:0003925
Synonyms: signaling G protein activity
Parent terms: is a GTPase activity; is a molecular function regulator activity

Genes annotated directly (74):
- RAB9B (RAB9B, member RAS oncogene family): enables, IDA PMID:8164745; IEA
- GNAT1 (G protein subunit alpha transducin 1): enables, ISS; IBA
- GNAL (G protein subunit alpha L): enables, ISS (part of adenylate cyclase-activating G protein-coupled receptor signaling pathway; part of sensory perception of smell; occurs in plasma membrane; occurs in olfactory epithelium; directly positively regulates adenylate cyclase activity); ISS (part of adenylate cyclase-activating G protein-coupled receptor signaling pathway; part of sensory perception of smell; occurs in cytoplasmic side of plasma membrane; occurs in olfactory epithelium; directly positively regulates adenylate cyclase activity); IBA; IEA
- RAB22A (RAB22A, member RAS oncogene family): enables, IMP PMID:16537905; IEA
- SAR1A (secretion associated Ras related GTPase 1A): enables, IDA (has input SEC31A; has input SEC23A) PMID:32358066; IEA
- CRACR2A (calcium release activated channel regulator 2A): enables, IMP PMID:27016526; IEA
- GNA13 (G protein subunit alpha 13): enables, IDA (part of Rho-activating G protein-coupled receptor signaling pathway; directly positively regulates guanyl-nucleotide exchange factor activity) PMID:10199825; IDA (has input ARHGEF12; part of Rho-activating G protein-coupled receptor signaling pathway) PMID:12515866; IDA PMID:9641916; IBA; 1 more
- RAB18 (RAB18, member RAS oncogene family): enables, IMP PMID:24891604; IEA
- RAB5B (RAB5B, member RAS oncogene family): enables, IDA PMID:16086013; IEA
- GNAI1 (G protein subunit alpha i1): enables, IDA (part of adenylate cyclase-inhibiting G protein-coupled receptor signaling pathway; part of neuropeptide signaling pathway; directly negatively regulates adenylate cyclase activity) PMID:15331768; IDA (part of interleukin-8-mediated signaling pathway) PMID:15331768; IDA PMID:15331768; IDA (part of adenylate cyclase-inhibiting G protein-coupled receptor signaling pathway; part of response to prostaglandin E) PMID:16204467; 7 more
- RAB1A (RAB1A, member RAS oncogene family): enables, IMP PMID:22939626; IEA
- RASEF (RAS and EF-hand domain containing): enables, IC PMID:17448446; IEA
- RAB25 (RAB25, member RAS oncogene family): enables, IDA PMID:17925226; IEA; ISS
- RAB27A (RAB27A, member RAS oncogene family): enables, IDA PMID:18812475; IEA
- RAB44 (RAB44, member RAS oncogene family): enables, IMP PMID:33641252; IEA
- ARF1 (ARF GTPase 1): enables, IDA (part of glycolipid transport; part of protein localization to Golgi membrane; occurs in cytoplasmic side of trans-Golgi network membrane) PMID:17687330; IDA (part of retrograde vesicle-mediated transport, Golgi to endoplasmic reticulum; part of COPI-coated vesicle budding; directly positively regulates protein carrier activity) PMID:8253837; IEA
- RAB41 (RAB41, member RAS oncogene family): enables, IMP PMID:23936529; IEA
- RAB7B (RAB7B, member RAS oncogene family): enables, IMP PMID:20375062
- RAB3A (RAB3A, member RAS oncogene family): enables, IDA PMID:27325790; IEA
- RAB29 (RAB29, member RAS oncogene family): enables, IMP PMID:24788816; IEA
- RAB3D (RAB3D, member RAS oncogene family): enables, IDA PMID:35871249; IEA
- RAB39A (RAB39A, member RAS oncogene family): enables, IDA PMID:37821429; IEA
- GNAS (GNAS complex locus): enables, IDA PMID:10200251; IDA PMID:17110384; TAS; IBA
- RAB5C (RAB5C, member RAS oncogene family): enables, IDA PMID:16086013; IEA
- RHOA (ras homolog family member A): enables, IDA PMID:21565175; IDA PMID:23940119; IEA
- RAB31 (RAB31, member RAS oncogene family): enables, IMP PMID:19725050; IEA
- RAB11B (RAB11B, member RAS oncogene family): enables, IMP PMID:19244346; IEA
- RAC1 (Rac family small GTPase 1): enables, IEA; ISS (occurs in cell cortex) PMID:17448994
- RAB37 (RAB37, member RAS oncogene family): enables, IMP PMID:38536817; IEA
- GNAT2 (G protein subunit alpha transducin 2): enables, IMP (part of visual perception; part of transducin-mediated opsin signaling pathway; directly negatively regulates enzyme inhibitor activity) PMID:12077706; IMP (part of visual perception; part of transducin-mediated opsin signaling pathway) PMID:12077706; IBA
- GNAQ (G protein subunit alpha q): enables, IDA (part of neuropeptide signaling pathway) PMID:11024015; IDA PMID:11024015; IDA (part of phospholipase C-activating G protein-coupled receptor signaling pathway; has input PLCD1; directly positively regulates phosphatidylinositol-4,5-bisphosphate phospholipase C activity) PMID:15331768; IDA PMID:37991948; 2 more
- RAB2A (RAB2A, member RAS oncogene family): enables, IDA PMID:37821429; IEA
- RAB14 (RAB14, member RAS oncogene family): enables, IMP PMID:22595670; IEA
- RAB4A (RAB4A, member RAS oncogene family): enables, IDA PMID:29425100; IEA
- RAB6A (RAB6A, member RAS oncogene family): enables, IDA PMID:25962623; IEA
- ARL2 (ARF like GTPase 2): enables, ISS; IEA
- RAB33B (RAB33B, member RAS oncogene family): enables, IDA PMID:21808068; IMP (part of protein localization to phagophore assembly site; occurs in phagophore assembly site membrane; has input ATG16L1) PMID:32960676; IEA; ISS
- RABL2B (RAB, member of RAS oncogene family like 2B): enables, IMP PMID:28625565; IEA
- GBP1 (guanylate binding protein 1): enables, IDA PMID:16511497; IDA PMID:28645896; IDA PMID:29144452; IDA PMID:29233899; 1 more
- GNA12 (G protein subunit alpha 12): enables, IDA (has input ARHGEF12; part of Rho-activating G protein-coupled receptor signaling pathway) PMID:12515866; IBA; IEA
- RAB21 (RAB21, member RAS oncogene family): enables, IMP PMID:31455601; IEA
- RAB3B (RAB3B, member RAS oncogene family): enables, IDA PMID:35871249; IEA
- RABL3 (RAB, member of RAS oncogene family like 3): enables, IMP PMID:36052645; IEA
- GNAO1 (G protein subunit alpha o1): enables, IDA PMID:33408414; IDA PMID:39103320; ISS; ISS (directly negatively regulates adenylate cyclase activity); 2 more
- RAB28 (RAB28, member RAS oncogene family): enables, IDA PMID:8647132; IEA
- RAB7A (RAB7A, member RAS oncogene family): enables, IDA PMID:20028791; IEA
- RAB26 (RAB26, member RAS oncogene family): enables, IMP PMID:23105096; IEA
- RAB8A (RAB8A, member RAS oncogene family): enables, IDA PMID:21282656; IEA
- RAB9A (RAB9A, member RAS oncogene family): enables, IMP PMID:34793709; IDA PMID:8164745; IEA
- SAR1B (secretion associated Ras related GTPase 1B): enables, IDA PMID:32358066; IEA
- ARL8B (ARF like GTPase 8B): enables, IDA (part of lysosome localization) PMID:16537643; IEA
- RAB6B (RAB6B, member RAS oncogene family): enables, IMP PMID:16790928; IEA
- RAB5A (RAB5A, member RAS oncogene family): enables, IDA PMID:16086013; IMP (part of plasma membrane to endosome transport; has input EEA1) PMID:17562788; IDA (has input PPP1R21) PMID:37267906; IEA; 1 more
- RAB2B (RAB2B, member RAS oncogene family): enables, IDA PMID:26209634; IEA
- RAB15 (RAB15, member RAS oncogene family): enables, IDA PMID:10837464; IEA
- GNA14 (G protein subunit alpha 14): enables, TAS (directly positively regulates phosphatidylinositol-4,5-bisphosphate phospholipase C activity) PMID:10191087; IBA; IEA
- ADRB3 (adrenoceptor beta 3): enables, IDA PMID:10207024; IEA
- RAB30 (RAB30, member RAS oncogene family): enables, IDA PMID:22188167; IEA
- RAB43 (RAB43, member RAS oncogene family): enables, IMP PMID:16086013; IMP (part of retrograde transport, plasma membrane to Golgi; occurs in Golgi apparatus) PMID:17562788; IMP (has input ADRA2B) PMID:29069590; IEA
- RAB1B (RAB1B, member RAS oncogene family): enables, IMP PMID:20545908; IEA
- GNA11 (G protein subunit alpha 11): enables, IDA (part of phospholipase C-activating G protein-coupled receptor signaling pathway; has input PLCD1) PMID:15331768; IDA (part of phospholipase C-activating G protein-coupled receptor signaling pathway; directly positively regulates phosphatidylinositol-4,5-bisphosphate phospholipase C activity) PMID:31073061; IBA; IEA
- ARL3 (ARF like GTPase 3): enables, ISS; IEA
- RAB32 (RAB32, member RAS oncogene family): enables, IMP PMID:12186851; IEA
- RAN (RAN, member RAS oncogene family): enables, IDA PMID:11336674
- RAB23 (RAB23, member RAS oncogene family): enables, IMP PMID:22365972; IEA
- ARF6 (ARF GTPase 6): enables, TAS (directly positively regulates protein-macromolecule adaptor activity) PMID:1993656; IDA PMID:32103017; IEA
- RAB35 (RAB35, member RAS oncogene family): enables, IMP PMID:16950109; IMP PMID:21951725; IEA
- RABL6 (RAB, member RAS oncogene family like 6): enables, IC PMID:19433581; IEA
- RAB40C (RAB40C, member RAS oncogene family): enables, IMP PMID:29156729; IEA
- RAP2A (RAP2A, member of RAS oncogene family): enables, IDA PMID:35293963; IEA
- RAB13 (RAB13, member RAS oncogene family): enables, IMP PMID:18779367; IDA PMID:20008558; IEA
- RAB11A (RAB11A, member RAS oncogene family): enables, IDA (directly positively regulates protein-macromolecule adaptor activity) PMID:15837192; IDA PMID:15837192; IC (part of vesicle-mediated transport; occurs in endocytic vesicle membrane; directly positively regulates G protein activity) PMID:20026645; IEA
- RAB4B (RAB4B, member RAS oncogene family): enables, IDA PMID:20534812; IEA
- IRGM (immunity related GTPase M): enables, IDA PMID:30612879

Genes annotated directly: enables, IBA (17):
- GNAI3 (G protein subunit alpha i3)
- GNG10 (G protein subunit gamma 10)
- GNG8 (G protein subunit gamma 8)
- GNG12 (G protein subunit gamma 12)
- GNG11 (G protein subunit gamma 11)
- GNG14 (G protein subunit gamma 14)
- GNG5 (G protein subunit gamma 5)
- GNG2 (G protein subunit gamma 2)
- GNGT2 (G protein subunit gamma transducin 2)
- GNG4 (G protein subunit gamma 4)
- GNG7 (G protein subunit gamma 7)
- GNG5B (G protein subunit gamma 5B)
- GNAZ (G protein subunit alpha z)
- GNAT3 (G protein subunit alpha transducin 3)
- GNGT1 (G protein subunit gamma transducin 1)
- GNAI2 (G protein subunit alpha i2)
- GNG3 (G protein subunit gamma 3)

Genes annotated directly: enables, IEA (54):
- RIT2 (Ras like without CAAX 2)
- RAP1B (RAP1B, member of RAS oncogene family)
- NRAS (NRAS proto-oncogene, GTPase)
- RRAS (RAS related)
- RAB40A (RAB40A, member RAS oncogene family)
- RHOC (ras homolog family member C)
- RHOG (ras homolog family member G)
- RHOBTB2 (Rho related BTB domain containing 2)
- RAB40AL (RAB40A like)
- MRAS (muscle RAS oncogene homolog)
- RAC2 (Rac family small GTPase 2)
- RAB36 (RAB36, member RAS oncogene family)
- RAB8B (RAB8B, member RAS oncogene family)
- RASL11A (RAS like family 11 member A)
- RRAS2 (RAS related 2)
- RHOV (ras homolog family member V)
- KRAS (KRas proto-oncogene, GTPase)
- RHOB (ras homolog family member B)
- RAB42 (RAB42, member RAS oncogene family)
- RALA (RAS like proto-oncogene A)
- CDC42 (cell division cycle 42)
- RHOQ (ras homolog family member Q)
- RND1 (Rho family GTPase 1)
- RAB20 (RAB20, member RAS oncogene family)
- RAP2B (RAP2B, member of RAS oncogene family)
- RHOD (ras homolog family member D)
- RASL11B (RAS like family 11 member B)
- RAP1A (RAP1A, member of RAS oncogene family)
- RAB1C (RAB1C, member RAS oncogene family (pseudogene))
- RASL10A (RAS like family 10 member A)
- RHOH (ras homolog family member H)
- RIT1 (Ras like without CAAX 1)
- RND3 (Rho family GTPase 3)
- RASL12 (RAS like family 12)
- RAC3 (Rac family small GTPase 3)
- RASL10B (RAS like family 10 member B)
- RERG (RAS like estrogen regulated growth inhibitor)
- RERGL (RERG like)
- RHOF (ras homolog family member F, filopodia associated)
- RND2 (Rho family GTPase 2)
- HRAS (HRas proto-oncogene, GTPase)
- RAB40B (RAB40B, member RAS oncogene family)
- RAB39B (RAB39B, member RAS oncogene family)
- RAP1BL (RAP1B like (pseudogene))
- RAP2C (RAP2C, member of RAS oncogene family)
- ERAS (ES cell expressed Ras)
- RHOJ (ras homolog family member J)
- RALB (RAS like proto-oncogene B)
- RHOBTB1 (Rho related BTB domain containing 1)
- RHOU (ras homolog family member U)
- RAB19 (RAB19, member RAS oncogene family)
- RAB12 (RAB12, member RAS oncogene family)
- RAB6C (RAB6C, member RAS oncogene family)
- RAB6D (RAB6D, member RAS oncogene family)

Genes annotated directly: enables, IEA; ISS (9):
RABL2A, RAB34, RAB38, RAB33A, RAB17, RAB3C, RAB24, RAB10, RAB27B
